Organism: Nakaseomyces glabratus CBS 138
Source: Gene Ontology annotations
Aspect: molecular function
Evidence codes: IEA electronic annotation

Genes annotated directly (1):
- CAGL0L11198g: enables, IEA

GO term: ATP-dependent protein-DNA complex displacement activity
An activity that displaces proteins or protein complexes from DNA, sometimes in a 'wire stripping' fashion, driven by ATP hydrolysis.
Identifier: GO:0061995
Parent terms: is a ATP-dependent protein-DNA unloader activity
